signaling receptor regulator activity
Gallus gallus, Gene Ontology annotations

Binds to and modulates the activity of a receptor.

Identifier: GO:0030545
Parent terms: is a molecular function regulator activity
Child terms with annotated genes: signaling receptor activator activity (391); signaling receptor inhibitor activity (16); neurotransmitter receptor regulator activity (8)
Aspect: molecular function
Further genes annotated only to more specific terms: 407
Evidence codes: IEA electronic annotation

Genes annotated directly (3):
- CBLN1 (cerebellin 1 precursor): contributes to, IEA
- CBLN2 (cerebellin 2 precursor): contributes to, IEA
- RAMP3 (receptor activity modifying protein 3): enables, IEA
